Organism: Mus musculus
Source: Gene Ontology annotations
Aspect: biological process
Further genes annotated only to more specific terms: 341
Evidence codes: IBA biological aspect of ancestor; IDA direct assay; IEA electronic annotation; IEP expression pattern; IGI genetic interaction; IMP mutant phenotype; ISO sequence orthology; ISS sequence or structural similarity; NAS non-traceable author statement; TAS traceable author statement

Genes annotated directly (265):
- Asxl2: acts upstream of or within, IMP (results in development of heart) PMID:19270745
- Csrp3: acts upstream of or within, IGI with Sypl2 PMID:28706255
- Ppp3r1: acts upstream of or within, IMP (results in development of endocardial cushion) PMID:15339668; IMP (results in development of common atrial chamber right part valve) PMID:15339668
- Acvr1: acts upstream of or within, IMP (results in development of outflow tract) PMID:15226263; IMP PMID:16140292; IMP (results in development of outflow tract) PMID:17078885 | involved in, IBA
- Gli3: acts upstream of or within, IGI with Gli2 (results in development of outflow tract) PMID:11172440
- Nfatc4: acts upstream of or within, IGI with Nfatc3 PMID:12750314; IGI with Nfatc3 (results in development of heart) PMID:17229811
- Smarca4: acts upstream of or within, IMP (results in development of primitive ventricle cardiac jelly) PMID:18267097
- Mospd3: acts upstream of or within, IMP PMID:15464766
- Rxra (retinoid X receptor alpha): acts upstream of or within, IMP PMID:9550726 | involved in, TAS PMID:20299672
- Mterf4: acts upstream of or within, IMP (results in development of heart) PMID:21531335
- Nfatc3: acts upstream of or within, IGI with Nfatc4 PMID:12750314; IGI with Nfatc4 (results in development of heart) PMID:17229811
- Foxc2: acts upstream of or within, IMP PMID:10479458; IGI with Ednra (results in development of pericardium) PMID:15664398; IGI with Ednra (results in development of heart atrium) PMID:15664398; IGI with Ednra (results in development of aortico-pulmonary spiral septum) PMID:15664398; 1 more | involved in, IEA; ISO
- Kcnq1: involved in, IMP PMID:15498462
- Gata5: involved in, IDA PMID:21633169; IEA
- Wt1: involved in, IMP PMID:10101119; ISO
- Ptprj: acts upstream of or within, IMP PMID:12588999
- Gnaq (guanine nucleotide binding protein, alpha q polypeptide): acts upstream of or within, IMP PMID:9687499
- Ovol2: acts upstream of or within, IMP (results in development of heart) PMID:16423343
- Pou4f2 (POU domain, class 4, transcription factor 2): involved in, IGI with Pou4f1 PMID:28594399
- Ttn: involved in, IEP PMID:9817758
- Cxadr (coxsackie virus and adenovirus receptor): acts upstream of or within, IMP (results in development of bulbus cordis caudal half cardiac muscle) PMID:15864812; IMP (results in development of bulbus cordis rostral half cardiac muscle) PMID:15864812; IMP (results in development of primitive ventricle cardiac muscle) PMID:15864812; IMP (results in development of left auricular region cardiac muscle) PMID:15864812; 8 more
- Abcc9: acts upstream of or within, IMP PMID:19675276; IMP PMID:24936167
- Nkx2-6: acts upstream of or within, IGI with Nkx2-5 (results in development of heart) PMID:11390666
- Med1: acts upstream of or within, IMP PMID:10882104
- Ednra: acts upstream of or within, IGI with Foxc2 (results in development of pericardium) PMID:15664398; IGI with Foxc2 (results in development of heart atrium) PMID:15664398; IGI with Foxc2 (results in development of aortico-pulmonary spiral septum) PMID:15664398 | involved in, IMP PMID:24875861; IMP PMID:25197047
- Trp53bp2: acts upstream of or within, IMP (results in development of heart) PMID:16702401
- Edn1: acts upstream of or within, IMP PMID:7615798; IMP (results in development of endocardial cushion) PMID:7615798 | involved in, IMP PMID:24875861
- Pitx2: acts upstream of or within, IMP PMID:10498698; IMP (results in development of interatrial septum) PMID:10498698; IMP (results in development of right atrium valve) PMID:10498698; IMP (results in development of heart) PMID:10499585; 8 more
- Mapk1: acts upstream of or within, IMP PMID:18952847
- Vcan: acts upstream of or within, IMP PMID:9758703
- Fkrp: acts upstream of or within, IMP PMID:27711214; IMP PMID:28663375; IMP PMID:29571322; IMP PMID:30150693
- Naglu: acts upstream of or within, IMP PMID:26147524
- Foxj1: acts upstream of or within, IMP PMID:25807483
- Sall4: acts upstream of or within, IMP (results in development of heart) PMID:16380715
- Aldh1a2: involved in, TAS PMID:20299672
- Ctcf: acts upstream of or within, IMP PMID:28846746
- Med12: acts upstream of or within, IMP (results in development of heart) PMID:20630950
- Pkp2: acts upstream of or within, IMP (results in development of primitive ventricle) PMID:15479741; IMP (results in development of heart atrium) PMID:15479741 | involved in, IBA
- Gab1: acts upstream of or within, IMP (results in development of heart ventricle) PMID:10779359
- Cep290: acts upstream of or within, IMP PMID:25807483
- Bmp10: acts upstream of or within, IMP (results in development of heart) PMID:15073151
- Casp8: acts upstream of or within, IMP (results in development of heart) PMID:12404118 | involved in, IMP PMID:31748744
- Enpp1 (ectonucleotide pyrophosphatase/phosphodiesterase 1): involved in, IMP PMID:26624227
- Nek8: acts upstream of or within, IMP PMID:25807483 | involved in, IBA
- Sox9: acts upstream of or within, IMP (results in development of endocardial cushion) PMID:15096597 | involved in, IBA
- Id1: acts upstream of or within, IGI with Id2 (results in development of heart) PMID:15472070; IGI with Id3 (results in development of heart) PMID:15472070
- Bmpr1a: acts upstream of or within, IMP (results in development of outflow tract) PMID:16556916; IMP (results in development of primitive ventricle) PMID:16556916
- Rbpj: acts upstream of or within, IMP (results in development of endocardial cushion) PMID:14701881 | involved in, IEA; ISO
- Id3: acts upstream of or within, IGI with Id1 (results in development of heart) PMID:15472070; IGI with Id2 (results in development of heart) PMID:15472070
- Lrp1: acts upstream of or within, IMP PMID:32546759
- Map2k1: acts upstream of or within, IGI with Map2k2 PMID:18952847
- Mir1954: involved in, IDA PMID:31640463
- Ramp2: involved in, IMP PMID:18097473
- Dnaaf3: acts upstream of or within, IMP PMID:25807483
- Myl2 (myosin, light polypeptide 2, regulatory, cardiac, slow): acts upstream of or within, IMP PMID:9422794 | involved in, IDA PMID:10409661; IBA
- Ctnnb1: acts upstream of or within, IMP PMID:12464179
- Dzip1: involved in, IMP PMID:31118289; IEA; ISO
- Lrrc25: acts upstream of or within, IMP PMID:30340835
- Tgfbr2: acts upstream of or within, IMP (results in development of aortico-pulmonary spiral septum) PMID:16332365; IMP (results in development of heart) PMID:17078885 | involved in, IBA
- Bmp2: acts upstream of or within, IMP (results in development of heart) PMID:16314491 | involved in, IEA; ISO
- Lcn10: acts upstream of or within, IMP PMID:35757735
- Bicc1: acts upstream of or within, IMP PMID:25807483
- Bbs7: acts upstream of or within, IGI with Ift88 (results in development of heart) PMID:22228099
- Bpifb4: acts upstream of or within, ISS PMID:36635236
- Agtr1a: acts upstream of or within, IMP PMID:16585392
- Flrt3: involved in, IMP PMID:18448090
- Sema3c (sema domain, immunoglobulin domain (Ig), short basic domain, secreted, (semaphorin) 3C): acts upstream of or within, IMP (results in development of outflow tract) PMID:11688556; IMP (results in development of pulmonary artery) PMID:11688556; IMP (results in development of stapedial artery) PMID:11688556; IMP (results in development of heart left ventricle) PMID:11688556; 1 more
- Ppp3cb: acts upstream of or within, IMP PMID:11904392
- Sox18: acts upstream of or within, IMP PMID:10742113
- Bmp4: acts upstream of or within, IMP (results in development of atrioventricular endocardial cushion) PMID:12975322; IMP (results in development of outflow tract) PMID:15070745
- Hand2: acts upstream of or within, IGI with Hand1 (results in development of primitive ventricle) PMID:15576406 | involved in, IBA; IEA
- Foxc1: acts upstream of or within, IMP PMID:10479458; IGI with Foxc2 (results in development of heart) PMID:16839542; ISO PMID:10474162
- Myocd: acts upstream of or within, IMP PMID:11439182 | involved in, IDA PMID:24068960
- Ntrk3: involved in, ISS; IEA; ISO
- Ncoa6: acts upstream of or within, IMP PMID:12368298; IMP PMID:12556486
- Nipbl: acts upstream of or within, IMP PMID:19763162 | involved in, IEA
- Nf1: acts upstream of or within, IMP (results in development of heart) PMID:10419687; IMP PMID:12469121; IMP (results in development of endocardial cushion) PMID:12469121; IMP (results in development of atrioventricular endocardial cushion) PMID:12469121; 5 more
- Pdlim3: acts upstream of or within, IMP (results in development of heart right ventricle) PMID:11329061 | involved in, IBA
- Col6a1: acts upstream of or within, IMP PMID:22343710
- Sod2: acts upstream of or within, IMP PMID:7493016
- Pkd1: acts upstream of or within, IMP PMID:11593033; IMP PMID:25807483 | involved in, IEA
- Pkd2 (polycystin 2, transient receptor potential cation channel): acts upstream of or within, IMP PMID:10615132 | involved in, IEA
- Uty (ubiquitously transcribed tetratricopeptide repeat containing, Y-linked): acts upstream of or within, IMP PMID:22192413 | involved in, IBA
- Prkdc: acts upstream of or within, IGI with Atm (results in development of heart) PMID:16687486
- Srf: acts upstream of or within, IMP (results in development of heart) PMID:15169892; IMP (results in development of primitive ventricle) PMID:15929941; IMP (results in development of atrioventricular canal) PMID:15929941
- Erbb4: acts upstream of or within, IMP PMID:7477376
- Gna11: acts upstream of or within, IMP PMID:9687499
- Lrp2: acts upstream of or within, IMP PMID:25807483
- Hdac5: acts upstream of or within, IGI with Hdac9 PMID:15367668
- Casp7: acts upstream of or within, IGI with Casp3 (results in development of heart atrium) PMID:16469926; IGI with Casp3 (results in development of heart ventricle) PMID:16469926
- Foxp4: acts upstream of or within, IMP PMID:15361625
- Odad4: acts upstream of or within, IMP (occurs in embryo) PMID:27486780
- Senp2: acts upstream of or within, IMP (results in development of midgut dorsal mesentery) PMID:20417598
- Dnai1: acts upstream of or within, IMP PMID:25807483
- Adam19 (ADAM metallopeptidase domain 19): acts upstream of or within, IMP (results in development of heart) PMID:14673146; IMP (results in development of arterial system) PMID:14673146; IMP (results in development of heart valve) PMID:14673146; IMP (results in development of interventricular septum membranous part) PMID:14673146; 1 more
- Tbx1: acts upstream of or within, IMP PMID:11239417; IMP PMID:11242110; IMP PMID:11971873; IGI with Crkl PMID:16399080; 2 more | involved in, IMP PMID:21177346; ISO; ISS PMID:9268629
- Mixl1: acts upstream of or within, IMP (results in development of heart) PMID:12117810
- Pten: acts upstream of or within, IMP (results in development of heart) PMID:15755804
- Smyd1: acts upstream of or within, IMP PMID:11923873 | involved in, IBA
- Wdr11: involved in, IMP PMID:29263200
- Cc2d2a: acts upstream of or within, IMP PMID:25807483
- Vegfb: acts upstream of or within, IMP PMID:10666423
- Fgf8: acts upstream of or within, IMP (results in development of outflow tract) PMID:16720879; IMP (results in development of outflow tract) PMID:16720880; IMP (results in development of heart right ventricle) PMID:16720880
- Smad2: acts upstream of or within, IGI with Acvr2b PMID:17849440
- Pcsk5 (proprotein convertase subtilisin/kexin type 5): involved in, IMP PMID:18519639
- Sox4: involved in, IMP PMID:8614465
- Pcdha9 (protocadherin alpha 9): acts upstream of or within, IMP PMID:34888534; ISS PMID:34888534
- Pdgfb: involved in, IMP PMID:15084468
- Rb1cc1: acts upstream of or within, IMP (results in development of heart ventricle) PMID:17015619
- Dnaaf4: acts upstream of or within, IMP PMID:25807483 | involved in, IBA
- Tgfbr1: acts upstream of or within, IMP (results in development of heart) PMID:17078885 | involved in, ISS; IBA
- Psen1: acts upstream of or within, IMP PMID:15254914; IMP (results in development of heart right ventricle) PMID:15254914
- Myh10 (myosin, heavy polypeptide 10, non-muscle): acts upstream of or within, IMP PMID:25807483
- Smyd4: involved in, ISS; IBA; IEA; ISO
- Nrg1: acts upstream of or within, IMP PMID:7477375; IMP PMID:8643489; IMP PMID:9362461
- Gli2: acts upstream of or within, IGI with Gli3 (results in development of outflow tract) PMID:11172440
- Ift25: acts upstream of or within, IMP (occurs in heart) PMID:22595669
- Traf3ip2 (TRAF3 interacting protein 2): involved in, IDA PMID:27466370
- Zfpm1: acts upstream of or within, IMP PMID:14614148; IMP (results in development of interatrial septum) PMID:14614148; IMP (results in development of heart right ventricle) PMID:14614148; IMP (results in development of heart valve) PMID:14614148 | involved in, IBA
- Nodal: acts upstream of or within, IMP PMID:11311163
- Atm: acts upstream of or within, IGI with Prkdc (results in development of heart) PMID:16687486
- Lox: acts upstream of or within, IMP PMID:25807483
- Prickle1: involved in, IMP PMID:26883626
- Nrp1: acts upstream of or within, IGI with Nrp2 (results in development of outflow tract) PMID:12852851
- Nrp2 (neuropilin 2): acts upstream of or within, IGI with Nrp1 (results in development of outflow tract) PMID:12852851
- Cdkn1b: involved in, IMP PMID:24380855
- Dvl2 (dishevelled segment polarity protein 2): acts upstream of or within, IMP (results in development of outflow tract) PMID:12421720; IMP PMID:12464179
- Ift88: acts upstream of or within, IGI with Bbs7 (results in development of heart) PMID:22228099
- Grk2: acts upstream of or within, IMP (results in development of left atrium cardiac muscle) PMID:8917529; IMP (results in development of right atrium cardiac muscle) PMID:8917529; IMP (results in development of left ventricle cardiac muscle) PMID:8917529; IMP (results in development of right ventricle cardiac muscle) PMID:8917529
- Erbb2: acts upstream of or within, IMP PMID:12072561; IMP PMID:9362461
- Zfp36l1: acts upstream of or within, IMP PMID:15226444
- Eng: acts upstream of or within, IMP PMID:10562296; IMP PMID:10625534
- Ap2b1: acts upstream of or within, IMP PMID:25807483
- Gm12610: acts upstream of or within, IMP PMID:31674275
- Apela: involved in, IEA; ISS
- Ap1b1: acts upstream of or within, IMP PMID:25807483
- Ptk7: acts upstream of or within, IMP PMID:25807483
- Hdac9: acts upstream of or within, IGI with Hdac5 PMID:15367668
- Anks6: acts upstream of or within, IMP PMID:25807483
- Mmp2: involved in, ISO; IEA
- Cripto: involved in, IDA PMID:9576836
- Zfpm2: acts upstream of or within, IMP PMID:10888889; IDA PMID:10892744; IMP (results in development of heart) PMID:16103912; IMP (results in development of atrioventricular canal) PMID:16103912; 2 more | involved in, IBA
- Odad2: acts upstream of or within, IMP PMID:25807483
- Hand1: acts upstream of or within, IGI with Hand2 (results in development of primitive ventricle) PMID:15576406; IMP PMID:15576406; IMP (results in development of endocardial cushion) PMID:15576406; IMP PMID:9500550 | involved in, IBA
- Hopx: acts upstream of or within, IMP (results in development of heart) PMID:12297045; IMP (results in development of left ventricle cardiac muscle) PMID:12297046; IMP (results in development of right ventricle cardiac muscle) PMID:12297046 | involved in, IBA
- Mthfd1: involved in, IMP PMID:23704330
- Isl1: acts upstream of or within, IMP (results in development of common atrial chamber) PMID:14667410; IMP (results in development of outflow tract) PMID:14667410; IMP (results in development of primitive ventricle) PMID:14667410
- Heg1: acts upstream of or within, IGI with Ccm2 (results in development of heart) PMID:19151727; IMP (results in development of heart) PMID:19151727 | involved in, IBA
- Tnni3: acts upstream of or within, IDA PMID:15611140
- Foxp1: acts upstream of or within, IMP PMID:15342473
- Th: acts upstream of or within, IMP PMID:10212311; IMP PMID:7715703 | involved in, ISO; IEA
- Adap2: involved in, NAS PMID:16138909; IBA; IEA
- Nfatc1: acts upstream of or within, IMP (results in development of endocardial cushion) PMID:15339668; IMP (results in development of common atrial chamber right part valve) PMID:15339668
- Dag1: acts upstream of or within, IMP PMID:19797173
- Mosmo: acts upstream of or within, IMP PMID:34486668
- Smg9: involved in, IMP PMID:27018474
- Eva1a: acts upstream of or within, IMP PMID:28151473
- Pbrm1 (polybromo 1): acts upstream of or within, IMP PMID:15601824; IMP (results in development of left ventricle cardiac muscle) PMID:15601824; IMP (results in development of right ventricle cardiac muscle) PMID:15601824
- Cdkn1a: involved in, IMP PMID:24380855
- Mib1: acts upstream of or within, IMP (results in development of heart mesentery) PMID:16000382
- Hexim1: acts upstream of or within, IMP (results in development of left atrium) PMID:15172687; IMP (results in development of heart left ventricle) PMID:15172687
- Map2k5: acts upstream of or within, IMP (results in development of bulbus cordis) PMID:15601854; IMP (results in development of outflow tract) PMID:15601854; IMP (results in development of atrioventricular canal) PMID:15601854; IMP (results in development of interatrial septum) PMID:15601854
- Osr1: acts upstream of or within, IMP PMID:16223478; IMP (results in development of interatrial septum) PMID:16223478; IMP (results in development of right atrium venous valve) PMID:16223478 | involved in, IMP PMID:16223478; IMP PMID:16790474
- Dnah5: acts upstream of or within, IMP PMID:25807483
- Acan: acts upstream of or within, IMP PMID:25807483
- Large1: acts upstream of or within, IMP PMID:21628317
- Fgf15: acts upstream of or within, IMP (results in development of outflow tract) PMID:15789410
- Megf8 (multiple EGF-like-domains 8): acts upstream of or within, IMP PMID:32203821; IGI with Mgrn1 PMID:32966817; IMP PMID:32966817
- Msx1: acts upstream of or within, IGI with Msx2 (results in development of heart) PMID:17601530; IGI with Msx2 (results in development of outflow tract) PMID:17601530
- Adamts6: acts upstream of or within, IMP PMID:25807483
- Vcam1: acts upstream of or within, IMP PMID:7539357; IMP (results in development of visceral pericardium) PMID:7539357; IMP (results in development of left ventricle cardiac muscle) PMID:7539357; IMP (results in development of right ventricle cardiac muscle) PMID:7539357
- Pde2a: acts upstream of or within, IMP PMID:25807483
- Crkl: acts upstream of or within, IGI with Tbx1 PMID:16399080
- Cited2: involved in, IMP PMID:15750185; IEA; ISO; ISS PMID:9887100
- Aplnr: involved in, ISS; IBA
- Prkar1a: acts upstream of or within, IMP (results in development of heart) PMID:18316483
- Kif3a: acts upstream of or within, IMP (results in development of heart) PMID:18729223
- Kdm6a: acts upstream of or within, IMP PMID:22949634 | involved in, IBA
- Dync2h1: acts upstream of or within, IMP PMID:25807483
- Robo1: acts upstream of or within, IMP PMID:25807483
- Tsc2: acts upstream of or within, IMP (results in development of heart) PMID:10096549
- Gjc1 (gap junction protein, gamma 1): acts upstream of or within, IMP (results in development of heart) PMID:14681043
- Tead1: acts upstream of or within, IMP PMID:7958896
- Map2k2: acts upstream of or within, IGI with Map2k1 PMID:18952847
- Adm: acts upstream of or within, IMP (results in development of heart) PMID:16537897; IMP (results in development of heart) PMID:16981008 | involved in, IMP PMID:18097473
- Zic3 (zinc finger protein of the cerebellum 3): involved in, IMP PMID:17127413; IMP PMID:23184148; IMP PMID:23303524
- Gys1 (glycogen synthase 1, muscle): acts upstream of or within, IMP PMID:15282316
- Mb (myoglobin): acts upstream of or within, IMP (results in development of heart) PMID:11304494
- Sypl2: acts upstream of or within, IGI with Csrp3 PMID:28706255
- Ift172: acts upstream of or within, IMP (occurs in heart) PMID:21653639
- Kctd10: acts upstream of or within, IMP PMID:25401743
- Tgfb1: involved in, IMP PMID:7600998; IBA
- Tbx5: acts upstream of or within, IMP PMID:11572777; IMP (results in development of impulse conducting system) PMID:15289437; IMP PMID:16870172; ISO PMID:8988164; 1 more | involved in, ISS; IEA; ISO
- Hmga1: acts upstream of or within, IMP PMID:24728959; IDA PMID:32123163
- Shh: acts upstream of or within, IMP (results in development of heart) PMID:10500184; IMP (results in development of outflow tract) PMID:11172440; IMP (results in development of outflow tract) PMID:15936751
- Rbp4: involved in, IMP PMID:15994349
- Atf7: involved in, IGI with Atf2 PMID:17699753
- 3425401B19Rik: acts upstream of or within, IMP PMID:38950288
- Drc1: acts upstream of or within, IMP PMID:25807483
- Tnnt2: acts upstream of or within, IMP PMID:9637714
- Ciroz: acts upstream of or within, IMP PMID:25807483
- Ift140: acts upstream of or within, IMP PMID:25807483
- Sox17: involved in, IMP PMID:17360443; IBA
- Shc1: acts upstream of or within, IMP PMID:10809671
- Pkd1l1: acts upstream of or within, IMP PMID:25807483
- Abcg2: acts upstream of or within, IMP PMID:33171190
- Ift74 (intraflagellar transport 74): acts upstream of or within, IMP PMID:25807483
- Id2: acts upstream of or within, IGI with Id1 (results in development of heart) PMID:15472070; IGI with Id3 (results in development of heart) PMID:15472070
- Casp3: acts upstream of or within, IGI with Casp7 (results in development of heart atrium) PMID:16469926; IGI with Casp7 (results in development of heart ventricle) PMID:16469926
- Txnrd2: acts upstream of or within, IMP PMID:15485910; IMP (results in development of left ventricle cardiac muscle) PMID:15485910; IMP (results in development of right ventricle cardiac muscle) PMID:15485910
- Abcc2: acts upstream of or within, IMP PMID:33171190
- Trp53: acts upstream of or within, IGI with Mdm4 PMID:22821713; IGI with Mdm2 PMID:22821713
- Epor: acts upstream of or within, IMP (results in development of heart) PMID:11807041
- Pskh1: acts upstream of or within, IMP PMID:25807483
- Josd2: acts upstream of or within, IMP (occurs in cardiac muscle cell) PMID:39195964
- Tab2: involved in, ISS; IBA; IEA; ISO
- Zdhhc16: involved in, IMP PMID:26644582; IBA
- Pofut1: acts upstream of or within, IMP PMID:12697902
- Acadm: acts upstream of or within, IMP (results in development of aorta) PMID:16121256
- Ccm2: acts upstream of or within, IGI with Heg1 (results in development of heart) PMID:19151727; IMP (results in development of heart) PMID:19151727; ISO PMID:19151727 | involved in, IBA
- Ankrd11: acts upstream of or within, IMP PMID:38951500
- Fndc4: acts upstream of or within, IMP PMID:39197598
- Frem2: acts upstream of or within, IMP PMID:25807483
- Akap13: involved in, IMP PMID:20139090
- Daw1: acts upstream of or within, IMP PMID:25807483; IMP PMID:28289722 | involved in, IEA
- Tgfb2: acts upstream of or within, IMP (results in development of outflow tract aortic component) PMID:15528466 | involved in, ISS; IBA; IEA; ISO
- Dnah11: acts upstream of or within, IMP PMID:25807483
- Sh3pxd2b: involved in, IMP PMID:20137777; IEA; ISO
- Mdm2: acts upstream of or within, IGI with Mdm4 PMID:22821713; IGI with Trp53 PMID:22821713; IMP PMID:22821713
- Tmem67: acts upstream of or within, IMP PMID:25807483
- Kcnj8: acts upstream of or within, IMP (results in development of heart) PMID:18026101
- Ndst1: acts upstream of or within, IMP PMID:25807483
- Nkx3-1: involved in, IEP PMID:9621431
- Ccdc39: acts upstream of or within, IMP PMID:25807483; IMP PMID:28289722
- Itga4: acts upstream of or within, IMP PMID:12021259; IMP (results in development of visceral pericardium) PMID:7539359
- Nat8f5: acts upstream of or within, IMP PMID:25807483
- Tbc1d32: acts upstream of or within, IMP PMID:25807483
- Irx4: acts upstream of or within, IMP PMID:11238910
- Mef2c: acts upstream of or within, IMP (results in development of outflow tract endocardial tube) PMID:10395786; IMP (results in development of common atrial chamber endocardial lining) PMID:10395786; IMP (results in development of bulbus cordis caudal half endocardial lining) PMID:10395786; IMP (results in development of bulbus cordis rostral half endocardial lining) PMID:10395786; 2 more | involved in, IBA
- Cplane1 (ciliogenesis and planar polarity effector 1): acts upstream of or within, IMP (occurs in heart) PMID:25877302
- Pou4f1: involved in, IGI with Pou4f2 PMID:28594399
- Gja1: acts upstream of or within, IMP (results in development of right ventricle cardiac muscle) PMID:16624854 | involved in, IMP PMID:7892609; IEA; IBA
- Pcdha8 (protocadherin alpha 8): acts upstream of or within, ISS PMID:34888534
- Rps6ka2: acts upstream of or within, IDA PMID:16585392
- Mrtfb (myocardin related transcription factor B): acts upstream of or within, IMP PMID:16204380; IMP (results in development of outflow tract) PMID:16204380
- Odad3: acts upstream of or within, IMP PMID:25807483
- Jmjd6: acts upstream of or within, IMP PMID:15615595; IMP (results in development of heart right ventricle) PMID:15615595
- Acvr2b: acts upstream of or within, IGI with Smad2 PMID:17849440; IMP PMID:9242489
- Nkx2-5: acts upstream of or within, IMP PMID:10021345; IGI with Nkx2-6 (results in development of heart) PMID:11390666; IMP (results in development of cardiovascular system) PMID:15085192; IMP (results in development of heart) PMID:15085192 | involved in, IMP PMID:16510504
- Tek: involved in, IMP PMID:7958865; IEA
- Wnk1: involved in, IMP PMID:19644017
- Ep300: acts upstream of or within, IMP PMID:14517255
- Fam3a (FAM3 metabolism regulating signaling molecule A): acts upstream of or within, IMP (happens during response to angiotensin) PMID:32279581
- Ripply3: involved in, IMP PMID:21177346
- Atf2: involved in, IGI with Atf7 PMID:17699753
- Alpk3: acts upstream of or within, IMP PMID:11418590
- Ece2: involved in, IMP PMID:10811845
- Htr2b: acts upstream of or within, IMP PMID:10944220 | involved in, IEA
- Calcrl: acts upstream of or within, IMP (results in development of heart) PMID:16537897
- Gata4: acts upstream of or within, IMP PMID:11297508; IMP (results in development of heart atrium) PMID:15464586; IMP (results in development of left ventricle cardiac muscle) PMID:15464586; IMP (results in development of right ventricle cardiac muscle) PMID:15464586; 1 more | involved in, IEA
- Pax3: acts upstream of or within, IMP (results in development of right ventricle cardiac muscle) PMID:10231856
- Ptcd2 (pentatricopeptide repeat domain 2): acts upstream of or within, IMP PMID:18729827
- Abcb1a (ATP-binding cassette, sub-family B member 1A): acts upstream of or within, IMP PMID:33171190
- Popdc1: involved in, ISS; IBA; IEA; ISO
- Mgrn1: acts upstream of or within, IGI with Megf8 PMID:32966817; IMP PMID:32966817

Genes annotated directly: involved in, IEA (16):
Oxct1 Ascl1 Cad Borcs8 Pcna Ppard Rbfox2 Ift122 Hey2 Tert Adipor2 Tie1 Hspb7 Oxt Ppara Cdkl1

Genes annotated directly: involved in, ISO (4):
- Stra6 (stimulated by retinoic acid gene 6)
- Mmp9 (matrix metallopeptidase 9)
- Mmp13 (matrix metallopeptidase 13)
- Cacna1c (calcium channel, voltage-dependent, L type, alpha 1C subunit)

Genes annotated directly: involved in, IBA (19):
Bmp6, Smyd3, Asb2, Popdc2, Bmp5, Mef2b, Acvrl1, Ldb3, Popdc3, Pdlim5, Pdlim1, Pdlim4, Pdlim2, Bmp7, Tgfb3, Gja6, Fn1, Cacybp, Pdlim7

Genes annotated directly: involved in, IEA; ISO (10):
- Bcor (BCL6 interacting corepressor)
- Col3a1 (collagen, type III, alpha 1)
- Ece1 (endothelin converting enzyme 1)
- Fbn1 (fibrillin 1)
- Foxf1 (forkhead box F1)
- Foxl1 (forkhead box L1)
- Notch1 (notch 1)
- Ptpn11 (protein tyrosine phosphatase, non-receptor type 11)
- Sall1 (spalt like transcription factor 1)
- Wnt3a (WNT family member 3A)

Genes annotated directly: involved in, ISS (4):
Eef1ece2, Kat2a, Kat2b, Mical2

Genes annotated directly: involved in, IBA; IEA (4):
- Smyd2 (SET and MYND domain containing 2)
- Mef2a (myocyte enhancer factor 2A)
- Kdm6b (KDM1 lysine (K)-specific demethylase 6B)
- Gja5 (gap junction protein, alpha 5)

Shown not to apply (1):
- Sox18 : acts upstream of or within, IMP PMID:11094083

Complexes and other annotated entities (1):
- NKX2-5 homodimer complex: involved in, IMP PMID:16510504

GO term: heart development
The process whose specific outcome is the progression of the heart over time, from its formation to the mature structure. The heart is a hollow, muscular organ, which, by contracting rhythmically, keeps up the circulation of the blood.
Identifier: GO:0007507
Parent terms: is a animal organ development; part of circulatory system development
Child terms with annotated genes: heart morphogenesis (301); endocardium development (13); heart valve development (71); endocardial cushion development (50); cardiac chamber development (204); adult heart development (18); embryonic heart tube development (97); cardiocyte differentiation (162); embryonic heart tube anterior/posterior pattern specification (3); atrioventricular canal development (13); cardiac muscle tissue development (222); pericardium development (28); heart growth (46); cell migration involved in heart development (17); coronary vasculature development (81); cell surface receptor signaling pathway involved in heart development (1); determination of heart left/right asymmetry (70); cardiac jelly development (3)
